# glyceraldehyde-3-phosphate dehydrogenase (NAD+) (phosphorylating) activity (GO:0004365)

Organism: Homo sapiens
Source: miEAA, GO Annotations indirect mature

microRNAs (28):
- hsa-miR-644a
- hsa-miR-93-5p
- hsa-miR-320a-3p
- hsa-miR-501-5p
- hsa-miR-106b-3p
- hsa-miR-96-5p
- hsa-miR-296-3p
- hsa-miR-29c-3p
- hsa-miR-877-3p
- hsa-miR-29b-2-5p
- hsa-miR-92a-3p
- hsa-let-7b-5p
- hsa-miR-423-5p
- hsa-miR-218-5p
- hsa-miR-484
- hsa-miR-766-3p
- hsa-miR-342-5p
- hsa-miR-149-5p
- hsa-miR-615-3p
- hsa-miR-324-3p
- hsa-miR-17-3p
- hsa-miR-1229-3p
- hsa-miR-769-3p
- hsa-miR-23b-3p
- hsa-miR-17-5p
- hsa-miR-331-3p
- hsa-miR-335-5p
- hsa-miR-25-3p
